Organism: Homo sapiens
Source: miEAA, miRTarBase mature

microRNAs (22):
hsa-miR-125a-5p hsa-miR-125b-5p hsa-miR-1277-5p hsa-miR-128-3p hsa-miR-151a-3p hsa-miR-185-5p hsa-miR-190a-3p hsa-miR-192-3p hsa-miR-198 hsa-miR-330-3p hsa-miR-345-5p hsa-miR-384 hsa-miR-410-3p hsa-miR-4776-3p hsa-miR-485-3p hsa-miR-5011-5p hsa-miR-509-3p hsa-miR-615-3p hsa-miR-617 hsa-miR-625-5p hsa-miR-765 hsa-miR-9-5p

microRNA set: NTRK3
